PFOCR Pathway Figure Associations 2023
Organism: Homo sapiens
Source: Harmonizome

EIF4E, FOXO1, IRS1, MTOR (PMC1764624__F1; Synthesis and breakdown of proteins by amino acids (Pathway Figure Optical Character Recognition, ))
AR, SMAD4, TAB1, TAB2 (PMC2913986__F6; Gene Chip analysis reveal SOX11-induced regulation of Rb-E2F and TGFB signaling pathways (Pathway Figure Optical Character Recognition, ))
GSK3B, MDM2, MTOR, PML, SKP2 (PMC2652867__F1; PML regulon model is used to explain the effects of the PML protein and PML nuclear bodies on survival signaling as described in the text (Pathway Figure Optical Character Recognition, ))
PTH, TRPV5, VDR (PMC2151350__F2; Model for renal pathology in Dent's disease (due to a loss of ClC-5) The small peptide PTH (parathyroid hormone) and various forms of vitamin D (VitD; bound to their binding protein) pass the glomerular filter into the early proximal tubule (A) (Pathway Figure Optical Character Recognition, ))
BAX, FADD, FAS, TRADD, XIAP (PMC3173800__F2; Two major pathways to caspase activation in vertebrates: the death receptor or extrinsic pathway, engaged by the indicated members of the TNF receptor family on the cell surface, and the Bcl-2-regulated mitochondrial or intrinsic pathway (Pathway Figure Optical Character Recognition, ))
EGFR, GRB2, TP53 (PMC2682514__F1; Nodes with the highest relative betweenness centrality (in orange) and their interacting partners (blue) in the pancreatic cancer pathway (Pathway Figure Optical Character Recognition, ))
EFS, ELF3, ELF5 (PMC2572128__F1; Simplified model of translation initiation (Pathway Figure Optical Character Recognition, ))
CXCR4, EGFR, STAT3 (PMC3224200__F1; Contribution of chemoattractant GPCRs to glioma stem-like cell mediated tumorigenesis, invasion and angiogenesis express various GPCRs (Pathway Figure Optical Character Recognition, ))
ABL1, CRK, LAT, SYK (PMC3230271__F2; NK cells: immune cross-talk and therapeutic implications (Pathway Figure Optical Character Recognition, ))
ATF2, SMAD2, SMAD4, SMAD7, TGFB1 (PMC2474948__F1; Integration of the TGFB1 apoptotic signal by the lipid oxidation end-product 4-hydroxynonenal (Pathway Figure Optical Character Recognition, ))
ACE, C2, STS (PMC2679770__F3; Proposed saxitoxin biosynthetic pathway (Pathway Figure Optical Character Recognition, ))
NUP62, OGT, TRAK1 (PMC2757632__F1; O-GlcNAc cycling: Implications for Neurodegenerative disorders (Pathway Figure Optical Character Recognition, ))
IRF7, JAK1, TYK2 (PMC2820658__F1; Induction of IFNs after virus infection in IFNB pretreated human DCs (Pathway Figure Optical Character Recognition, ))
GALE, GALK2, NAGK, OGT (PMC3044403__F1; The GlcNAc and GalNAc salvage and O-GlcNAc signaling pathways (Pathway Figure Optical Character Recognition, ))
EGF, EGFR, GRB2 (PMC2323406__F4; Stimulus Design for Model Selection and Validation in Cell Signaling (Pathway Figure Optical Character Recognition, ))
ATM, ATR, RAD51, RAD52 (PMC2556866__F1; Telomere structure and DSB processing (Pathway Figure Optical Character Recognition, ))
ARF1, BMP4, PI4KB (PMC2679751__F7; Proposed model for functional interaction between Ncs-1a, Pi4kB, and Arf1 in trafficking and secretion (Pathway Figure Optical Character Recognition, ))
BAX, BCL2, PI3, PTEN (PMC2774752__F1; Puzzles, promises and a cure for ageing (Pathway Figure Optical Character Recognition, ))
EGFR, NEDD4, SPEN (PMC1667087__F9; F igure 9.– (Pathway Figure Optical Character Recognition, ))
IL21, STAT1, STAT3, STAT4 (PMC1774677__F1; Diagrammatic indication of the cytokines, transcription factors, and signalling molecules which polarise virgin CD4 cells into T helper cell type I cells (Pathway Figure Optical Character Recognition, ))
CCM2, ELK1, PDCD10 (PMC1877091__F15; PDCD10/MST4 signaling pathway and CCM protein function (Pathway Figure Optical Character Recognition, ))
GFAP, LIMK1, LIMK2 (PMC2849133__F4; Main targets of RhoA and ROCK, involved in organization of the cytoskeleton (Pathway Figure Optical Character Recognition, ))
IDE, MYC, NEUROG2, PAX6 (PMC1933158__F6; A hypothetical model for the dual roles of insulin signaling in human brain (Pathway Figure Optical Character Recognition, ))
BAD, CDH2, GSK3B, MTOR (PMC2732336__F1; Outline of the major cell surface receptor-mediated signaling pathways important in the differentiation, survival, and function of melanocytes (Pathway Figure Optical Character Recognition, ))
BRAF, CDK4, CDKN2A, MDM2 (PMC2852400__F7; Inhibition of the Proprotein Convertases Represses the Invasiveness of Human Primary Melanoma Cells with Altered p53, CDKN2A and N-Ras Genes (Pathway Figure Optical Character Recognition, ))
EBF1, EBF2, EDF1 (PMC1182485__F8; Schemes of the Ethylene Biosynthetic, Signaling, and Response Pathways.Key elements of the pathways are displayed in a linear manner and are connected by arrows (Pathway Figure Optical Character Recognition, ))
ALAD, CPO, POR, UROD, UROS (PMC2567511__F1; The tetrapyrrole pathway in plants showing intermediates and genes analyzed in this study (Pathway Figure Optical Character Recognition, ))
ATF2, SMAD2, SMAD3, SMAD4 (PMC1782267__F2; TGF-TAK1 pathway (Pathway Figure Optical Character Recognition, ))
SMAD1, SMAD2, SMAD3, SMAD4, SMAD5, TGFBR2 (PMC2810509__F3; BIOLOGY OF VASCULAR MALFORMATIONS OF THE BRAIN (Pathway Figure Optical Character Recognition, ))
MLST8, MTOR, RHEB, RICTOR, TSC2 (PMC3059306__F1; TSC mediated signaling in the central nervous system (Pathway Figure Optical Character Recognition, ))
